skin morphogenesis (GO:0043589)
Rattus norvegicus, miEAA, GO Annotations indirect mature

microRNAs (6):
- rno-miR-200b-5p
- rno-miR-30a-5p
- rno-miR-200c-5p
- rno-miR-133a-5p
- rno-miR-200a-5p
- rno-miR-29b-3p
